GO term: enzyme-directed rRNA pseudouridine synthesis
Species: Macaca mulatta
Database: Gene Ontology annotations
Description: The intramolecular conversion of uridine to pseudouridine during ribosome biogenesis where the enzyme specifies the site that becomes pseudouridylated without using a guide RNA.
Identifier: GO:0000455
Parent terms: is a rRNA pseudouridine synthesis
Aspect: biological process
Evidence codes: IBA biological aspect of ancestor; IEA electronic annotation

Genes annotated directly (2):
- TSR3 (TSR3 ribosome maturation factor): involved in, IBA; IEA
- DKC1 (dyskerin pseudouridine synthase 1): involved in, IEA

Genes annotated directly: involved in, IBA (4):
- RPUSD1 (RNA pseudouridine synthase domain containing 1)
- RPUSD2 (RNA pseudouridine synthase domain containing 2)
- RPUSD3 (RNA pseudouridine synthase D3)
- RPUSD4 (RNA pseudouridine synthase D4)
